Relations of Homo sapiens TDRKH in curated interaction databases, through Pathway Commons

TDRKH interacts with AIFM1 (IntAct/BioGRID) [PMID 29568061, 34079125]; AKAP1 (BioGRID) [PMID 34079125]; ARHGAP19 (IntAct/BioGRID) [PMID 28514442, 33961781]; ARL1 (BioGRID) [PMID 35844135]; ATG2A (IntAct) [PMID 31412244]; AZGP1 (IntAct/BioGRID) [PMID 24981860]; BRD1 (BioGRID) [PMID 31753913]; CCDC8 (BioGRID) [PMID 33961781]; CFTR (IntAct) [PMID 36012204]; COX14 (IntAct/BioGRID) [PMID 29568061]; E2F4 (BioGRID) [PMID 35253629]; EIF5A (IntAct/BioGRID) [PMID 24981860]; ESPL1 (BioGRID) [PMID 33961781]; ESR1 (IntAct/BioGRID) [PMID 31527615]; ESR2 (BioGRID) [PMID 29509190]; EXD2 (BioGRID) [PMID 32877691]; FAM193B (BioGRID) [PMID 33961781]; FAM25A (BioGRID) [PMID 32296183]; FAM25C (IntAct/BioGRID) [PMID 32296183]; FAM25G (BioGRID) [PMID 32296183]; FHIP2B (IntAct) [PMID 34882091]; FIS1 (BioGRID) [PMID 32877691]; FKBP8 (BioGRID) [PMID 32877691]; GGCT (IntAct/BioGRID) [PMID 24981860]; GPRASP2 (BioGRID) [PMID 33961781].
TDRKH interacts with HASPIN (BioGRID) [PMID 33961781]; HNF4A (BIND) [PMID 14988562]; HSCB (IntAct/BioGRID) [PMID 28380382]; HSD3B7 (BioGRID) [PMID 34079125]; IGF2BP1 (IntAct) [PMID 19029303]; KTI12 (BioGRID) [PMID 33417976]; LANCL2 (IntAct/BioGRID) [PMID 32296183]; LCN1 (IntAct/BioGRID) [PMID 24981860]; MARCHF5 (BioGRID) [PMID 32877691, 34964862]; MAVS (BioGRID) [PMID 32877691, 33961781]; MFN2 (BioGRID) [PMID 32877691]; MGST3 (IntAct/BioGRID) [PMID 29568061]; MTARC2 (BioGRID) [PMID 33961781]; MTCH1 (BioGRID) [PMID 32877691]; MTCH2 (BioGRID) [PMID 32877691]; MTX2 (BioGRID) [PMID 32877691]; NONO (IntAct/BioGRID) [PMID 24981860]; OCIAD1 (BioGRID) [PMID 32877691]; OPA1 (BioGRID) [PMID 32877691]; PEX14 (BioGRID) [PMID 34079125]; PEX3 (BioGRID) [PMID 34079125]; PHB2 (BioGRID) [PMID 34079125]; PIWIL1 (IntAct/DIP/BioGRID) [PMID 20937909, 24981860, 33961781]; PIWIL4 (BioGRID) [PMID 33961781]; PLD6 (BioGRID) [PMID 33961781, 35007762].
TDRKH interacts with PLEC (IntAct/BioGRID) [PMID 24981860]; PLGRKT (IntAct/BioGRID) [PMID 29568061]; PTPN1 (BioGRID) [PMID 32877691]; PTRH2 (BioGRID) [PMID 29568061]; PXMP2 (BioGRID) [PMID 34079125]; RAB3B (BioGRID) [PMID 34079125]; RAB5A (BioGRID) [PMID 34079125]; RAB7A (BioGRID) [PMID 34432599]; RHOT2 (BioGRID) [PMID 32877691]; RMDN3 (BioGRID) [PMID 32877691]; RNF2 (BioGRID) [PMID 24457600]; S100A14 (IntAct/BioGRID) [PMID 24981860]; SELENON (BioGRID) [PMID 33961781]; SENP1 (BioGRID) [PMID 33961781]; SLC25A46 (BioGRID) [PMID 32877691]; SNRNP25 (IntAct/BioGRID) [PMID 32296183]; SRSF1 (IntAct/BioGRID) [PMID 24981860]; SUN2 (BioGRID) [PMID 33961781]; TERF2 (BioGRID) [PMID 33961781]; TERF2IP (BioGRID) [PMID 33961781]; TOMM20 (IntAct/BioGRID) [PMID 29568061]; TOMM22 (IntAct/BioGRID) [PMID 29568061]; TOP3B (BioGRID) [PMID 33961781]; TRIM67 (BioGRID) [PMID 36215168]; UBE2N (BioGRID) [PMID 35831314].
TDRKH interacts with ZBTB34 (IntAct/BioGRID) [PMID 32296183, 33961781]; ZFP90 (IntAct/BioGRID) [PMID 32296183]; ZNF148 (BioGRID) [PMID 33961781]; ZNF281 (BioGRID) [PMID 33961781]; ZNF644 (BioGRID) [PMID 33961781].